Set: fucosyltransferase activity (GO:0008417)
Species: Caenorhabditis elegans
Database: WormEnrichr library Coexpression Predicted GO Molecular Function 2018
Set type: genes predicted for the term from their co-expression with genes already linked to it

Genes (123):
- abch-1 (ABC transporter domain-containing protein)
- abl-1 (F-actin binding domain-containing protein;Tyrosine-protein kinase;Tyrosine-protein kinase abl-1)
- ada-2 (SANT domain-containing protein)
- aptf-1 (Transcription factor aptf-1)
- aptf-4 (Transcription factor aptf-4)
- aqp-12 (AQuaPorin or aquaglyceroporin related)
- atf-8 (BZIP domain-containing protein)
- bbs-4 (BBSome complex member bbs-4)
- BE10.3 (FTH domain-containing protein)
- bro-1 (Core-binding factor subunit beta homolog bro-1)
- bus-17 (Hexosyltransferase)
- C05E4.15 (F-box domain-containing protein)
- C48D1.1 (Zer-1-like leucine-rich repeats region domain-containing protein)
- C50F2.1 (pseudo)
- C56G2.5 (Protein kinase domain-containing protein)
- ceh-22 (Homeobox domain-containing protein;Homeobox protein ceh-22)
- ceh-31 (Homeobox protein ceh-31)
- ceh-36 (Homeobox protein ceh-36)
- ceh-48 (One cut domain family member)
- ces-1 (C2H2-type domain-containing protein)
- cfz-2 (Frizzled-2)
- ckb-4 (Choline/ethanolamine kinase)
- clhm-1 (Calcium homeostasis modulator protein)
- csn-2 (COP9 signalosome complex subunit 2)
- cwn-1 (Protein Wnt-1)
- cyn-8 (Peptidyl-prolyl cis-trans isomerase 8)
- daf-19 (RFX-like transcription factor daf-19)
- dhhc-9 (Palmitoyltransferase)
- dma-1 (LRRCT domain-containing protein)
- dsl-1 (Delta-like protein dsl-1)
- dyf-18 (Protein kinase domain-containing protein)
- eat-16 (RGS domain-containing protein;Regulator of G-protein signaling 7)
- ebax-1 (SWIM-type domain-containing protein)
- erd-2.1 (ER lumen protein-retaining receptor erd-2.1)
- eya-1 (Protein phosphatase eya-1)
- F10E7.1 (ATP-dependent DNA helicase)
- F14B4.1 (EGF-like domain-containing protein)
- F48F7.3 (Hexosyltransferase)
- F53C3.11 (FTH domain-containing protein)
- fax-1 (Nuclear hormone receptor family member fax-1)
- fkh-5 (Putative forkhead-related transcription factor fkh-5)
- gadr-2 (Leucine-rich repeat-containing protein)
- gadr-3 (Gastrulation-defective protein 3)
- gbh-1 (putative gamma-butyrobetaine dioxygenase)
- gldi-4 (ZZ-type domain-containing protein)
- hbl-1 (C2H2-type domain-containing protein;Hunchback-like protein)
- hlh-15 (Helix-loop-helix protein 15)
- hlh-6 (Helix-loop-helix protein 6)
- hmg-1.2 (High mobility group protein 1.2)
- hst-2 (Heparan sulfate 2-O-sulfotransferase hst-2)
- inx-3 (Innexin-3)
- jkk-1 (Dual specificity mitogen-activated protein kinase kinase jkk-1)
- K05C4.9 (Protein zyg-11 homolog B)
- kin-32 (Inactive tyrosine-protein kinase kin-32)
- ldb-1 (LIM domain-binding protein 1;LIM interaction domain-containing protein)
- lgc-20 (Neurotransmitter-gated ion-channel ligand-binding domain-containing protein)
- lgc-27 (Neurotransmitter-gated ion-channel ligand-binding domain-containing protein)
- lgc-44 (Neur_chan_LBD domain-containing protein)
- lin-12 (lin-12/Notch intracellular domain)
- M04D5.1 (Thioredoxin domain-containing protein)
- marc-4 (RING-CH-type domain-containing protein)
- mec-8 (RRM domain-containing protein)
- mig-17 (Metalloprotease mig-17)
- mps-2 (MiRP K channel accessory Subunit)
- nab-1 (Neurabin-1)
- nas-39 (Zinc metalloproteinase nas-39)
- ndx-6 (Putative nudix hydrolase 6)
- nrde-3 (Nuclear RNAi defective-3 protein)
- nstp-3 (UDP-galactose transporter)
- nsy-4 (Clc-like protein)
- osm-5 (Intraflagellar transport protein 88 homolog)
- pafo-1 (RNA polymerase II-associated factor 1 homolog)
- pap-3 (Poly(A) polymerase)
- pcm-1 (Protein-L-isoaspartate O-methyltransferase)
- pcp-5 (Prolyl carboxy peptidase like protein 5)
- pgp-4 (P-GlycoProtein related)
- pha-2 (Homeobox protein HEX homolog pha-2)
- phy-4 (Fe2OG dioxygenase domain-containing protein)
- R04B3.2 (Glycosylasparaginase beta chain)
- R07B7.9 (Lipase_GDSL domain-containing protein)
- R09D1.13 (Protein kinase domain-containing protein)
- rabr-1 (RAB family)
- rga-2 (Rho GTPase-activating protein 20)
- rhgf-2 (DH domain-containing protein)
- ric-19 (Resistance to inhibitors of cholinesterase protein 19)
- scpl-3 (CTD small phosphatase-like protein 3;FCP1 homology domain-containing protein)
- sfrp-1 (NTR domain-containing protein;Secreted frizzled-related protein 1;Secreted frizzled-related protein 5-like)
- smu-1 (Smu-1 suppressor of mec-8 and unc-52 protein)
- snx-17 (PX domain-containing protein;Sorting nexin-17 homolog)
- str-119 (Serpentine receptor class r-10)
- str-173 (Serpentine receptor class r-10)
- str-267 (Serpentine receptor class r-10)
- str-92 (Serpentine receptor class r-10)
- str-99 (Serpentine receptor class r-10)
- strm-1 (Sterol 4-C-methyltransferase strm-1)
- suf-1 (Suppressor of forked domain-containing protein)
- syd-9 (Zinc finger protein syd-9)
- T04G9.4 (L-aminoadipate-semialdehyde dehydrogenase-phosphopantetheinyl transferase)
- T06C12.12 (Movement protein)
- T09F5.1 (Hexosyltransferase)
- taf-11.1 (Transcription initiation factor TFIID subunit 11)
- tap-1 (TGF-beta-activated kinase 1 and MAP3K7-binding protein 1)
- tba-6 (Tubulin alpha chain)
- twf-2 (Twinfilin)
- twk-35 (Potassium channel domain-containing protein)
- ugt-50 (Putative UDP-glucuronosyltransferase ugt-50;UDP-glucuronosyltransferase;glucuronosyltransferase)
- ugt-59 (glucuronosyltransferase)
- unc-115 (Actin-binding lim zn-finger protein limatin involved in axon guidance)
- unc-3 (Transcription factor unc-3)
- unc-30 (Homeobox domain-containing protein;Homeobox protein unc-30)
- unc-37 (Transcription factor unc-37)
- utx-1 (JmjC domain-containing protein)
- vps-25 (Vacuolar protein-sorting-associated protein 25)
- W05H12.2 (pseudo)
- W09D10.5 (N-acetylgalactosaminide beta-1,3-galactosyltransferase)
- wdr-60 (WD Repeat protein)
- Y105E8B.9 (Beta-glucuronidase)
- Y47D3A.1 (F-box C protein)
- Y71F9AR.2 (small monomeric GTPase)
- Y9C9A.13 (uncharacterized protein)
- ZC373.5 (putative methylthioribulose-1-phosphate dehydratase)
- zeel-1 (TIR domain-containing protein)
- ZK973.11 (Thioredoxin domain-containing protein)
